Relations of Homo sapiens RNF121 in MSigDB transcription factor motif sets, through Pathway Commons

RNF121 has its expression controlled by DDIT3; E2F1; ELK1; ESRRA; MYOD1; PAX4; REPIN1; SP1; TCF12; TCF3; TFAP4; TFCP2; TFDP1; UBP1.